GO term: wound healing
Species: Gallus gallus
Database: Gene Ontology annotations
Description: The series of events that restore integrity to a damaged tissue, following an injury.
Identifier: GO:0042060
Parent terms: is a response to wounding
Child terms with annotated genes: plasma membrane repair (15); wound healing involved in inflammatory response (3); blood coagulation (63); positive regulation of epithelial cell proliferation involved in wound healing (1); angiogenesis involved in wound healing (8); epiboly involved in wound healing (11)
Aspect: biological process
Evidence codes: IBA biological aspect of ancestor; IDA direct assay; IEA electronic annotation; IMP mutant phenotype; ISS sequence or structural similarity; NAS non-traceable author statement

Genes annotated directly (7):
- CDH7 (cadherin 7): involved in, IMP PMID:19492414
- DCBLD2 (discoidin, CUB and LCCL domain containing 2): involved in, IBA; IEA
- FGF10 (fibroblast growth factor 10): involved in, IBA; IEA
- FGF2 (fibroblast growth factor 2): involved in, NAS (occurs in eye) PMID:8789806
- IL8L2 (interleukin 8 like 2): involved in, IDA PMID:11781340
- LOC121109863 (microtubule-actin cross-linking factor 1-like): involved in, IBA; IEA
- TGFB2 (transforming growth factor beta 2): involved in, ISS

Genes annotated directly: involved in, IEA (15):
- C6orf89 (C6orf89 homolog)
- CORO1B (coronin 1B)
- EPB41L4B (erythrocyte membrane protein band 4.1 like 4B)
- ERBB2 (erb-b2 receptor tyrosine kinase 2)
- GATA4 (GATA binding protein 4)
- HPSE (heparanase)
- IGF1 (insulin like growth factor 1)
- MYOZ1 (myozenin 1)
- NOG (noggin)
- NOTCH2 (notch 2)
- PAK1 (p21 (RAC1) activated kinase 1)
- SMPD1 (sphingomyelin phosphodiesterase 1)
- SRF (serum response factor)
- TSKU (tsukushi, small leucine rich proteoglycan)
- YAP1 (Yes associated protein 1)

Genes annotated directly: involved in, IBA (6):
MACF1, DST, DSP, PPL, EVPL, LOC107050955

Further genes annotated to more specific terms (98):
- A0A1D5PL70
- A0A8V0Z537
- A0A8V0Z7X1
- A0A8V0ZI40
- ADAM17 (ADAM metallopeptidase domain 17)
- ADRA2C (adrenoceptor alpha 2C)
- ANGPT1 (angiopoietin 1)
- ANGPT2 (angiopoietin 2)
- ANGPT4 (angiopoietin 4)
- ANGPTL1 (angiopoietin like 1)
- ANGPTL2 (angiopoietin-like 2)
- ANGPTL3 (angiopoietin like 3)
- ANGPTL4 (angiopoietin like 4)
- ANGPTL7 (angiopoietin like 7)
- ANO6 (anoctamin 6)
- ARHGAP24 (Rho GTPase activating protein 24)
- AXL (AXL receptor tyrosine kinase)
- BLOC1S4 (biogenesis of lysosomal organelles complex 1 subunit 4)
- CD34 (CD34 molecule)
- CD40LG (CD40 ligand)
- CHMP1B (charged multivesicular body protein 1B)
- CHMP2A (charged multivesicular body protein 2A)
- CHMP2B (charged multivesicular body protein 2B)
- CHMP3 (charged multivesicular body protein 3)
- CHMP4C (charged multivesicular body protein 4C)
- CHMP5 (charged multivesicular body protein 5)
- CHMP7 (charged multivesicular body protein 7)
- COL5A1 (collagen type V alpha 1 chain)
- DYSF (dysferlin)
- ENTPD1 (ectonucleoside triphosphate diphosphohydrolase 1)
- F10 (coagulation factor X)
- F12 (coagulation factor XII)
- F13A1 (coagulation factor XIII A chain)
- F13B (coagulation factor XIII B chain)
- F2 (coagulation factor II, thrombin)
- F2RL1 (F2R like trypsin receptor 1)
- F2RL2 (coagulation factor II thrombin receptor like 2)
- F2RL3 (F2R like thrombin/trypsin receptor 3)
- F3 (coagulation factor III, tissue factor)
- F5 (coagulation factor V)
- F7 (coagulation factor VII)
- F9 (coagulation factor IX)
- FERMT3 (FERM domain containing kindlin 3)
- FGA (fibrinogen alpha chain)
- FGB (fibrinogen beta chain)
- FGG (fibrinogen gamma chain)
- FGL1A (fibrinogen like 1A)
- FGL1B (fibrinogen like 1B)
- FN1 (fibronectin 1)
- FZD7 (frizzled class receptor 7)
- GATA2 (GATA binding protein 2)
- GP5 (glycoprotein V platelet)
- GP9 (glycoprotein IX platelet)
- HBEGF (heparin binding EGF like growth factor)
- HIF1A (hypoxia inducible factor 1 alpha subunit)
- HMOX1 (heme oxygenase 1)
- IFNAR2 (interferon alpha and beta receptor subunit 2)
- ITGB3 (integrin subunit beta 3)
- ITPR3 (inositol 1,4,5-trisphosphate receptor type 3)
- KDR (kinase insert domain receptor)
- KLKB1 (kallikrein B1)
- LOC101752065 (angiopoietin-related protein 7-like)
- LOC112531347 (microfibril-associated glycoprotein 4-like)
- LOC416197 (proteinase-activated receptor 2-like)
- LOC424748 (coagulation factor IX-like)
- LOC427816 (tenascin XB)
- LOC428593 (plasminogen-like)
- MYH9 (myosin, heavy chain 9, non-muscle)
- NPR2 (natriuretic peptide receptor 2)
- P2RY1 (purinergic receptor P2Y1)
- P2RY12 (purinergic receptor P2Y12)
- P2RY8 (purinergic receptor P2Y8)
- PDCD10 (programmed cell death 10)
- PEAR1 (platelet endothelial aggregation receptor 1)
- PLG (plasminogen)
- PRCP (prolylcarboxypeptidase)
- PROC (protein C, inactivator of coagulation factors Va and VIIIa)
- PROZ (protein Z, vitamin K dependent plasma glycoprotein)
- PTK2 (protein tyrosine kinase 2)
- RAB3A (RAB3A, member RAS oncogene family)
- RAP2B (RAP2B, member of RAS oncogene family)
- RASA3 (RAS p21 protein activator 3)
- RHOC (ras homolog family member C)
- RLTPR (RGD motif, leucine rich repeats, tropomodulin domain and proline-rich containing)
- SDC4 (syndecan 4)
- SERPINA10 (serpin family A member 10)
- SERPIND1 (serpin family D member 1)
- SLC6A4 (solute carrier family 6 member 4)
- SYT11 (synaptotagmin 11)
- SYT7 (synaptotagmin VII)
- SYTL4 (synaptotagmin like 4)
- TFPI2 (tissue factor pathway inhibitor 2)
- THBS1 (thrombospondin 1)
- TLR4 (toll like receptor 4)
- TOR1A (torsin family 1 member A)
- TUBB1 (tubulin beta 1 class VI)
- VKORC1 (vitamin K epoxide reductase complex, subunit 1)
- VWF (von Willebrand factor)
